chylomicron assembly
Bos taurus, Gene Ontology annotations

The non-covalent aggregation and arrangement of proteins and lipids in the intestine to form a chylomicron.

Identifier: GO:0034378
Parent terms: is a plasma lipoprotein particle assembly
Aspect: biological process
Evidence codes: IEA electronic annotation; ISS sequence or structural similarity

Genes annotated directly (1):
- LPCAT3 (lysophosphatidylcholine acyltransferase 3): involved in, IEA; ISS
